gap junction channel activity involved in atrial cardiac muscle cell-AV node cell electrical coupling
Bos taurus, Gene Ontology annotations

A wide pore channel activity that enables a direct cytoplasmic connection from an atrial cardiomyocyte to an AV node cell. The gap junction passes electrical signals between the cells contributing to cardiac conduction.

Identifier: GO:0086076
Synonyms: gap junction channel activity involved in atrial cardiomyocyte-atrioventricular node cell electrical coupling
Parent terms: is a gap junction channel activity involved in cardiac conduction electrical coupling
Aspect: molecular function
Evidence codes: IBA biological aspect of ancestor; IEA electronic annotation

Genes annotated directly (1):
- GJA5 (gap junction protein alpha 5): enables, IBA; IEA
